# kinesin II complex

Organism: Homo sapiens
Source: Gene Ontology annotations
Aspect: cellular component
Evidence codes: IBA biological aspect of ancestor; IDA direct assay; IEA electronic annotation; ISS sequence or structural similarity

A complex consisting of two distinct motor subunits that form a heterodimer complexed with a third non-motor accessory subunit, the kinesin associated protein or KAP; the KIF3 heterodimer interacts via its C-terminal portion with KAP, which is thought to regulate the binding of the motor to cargo membranes.

Genes annotated directly (3):
- KIF3A (kinesin family member 3A): part of, IDA PMID:16298999; IEA
- KIF3B (kinesin family member 3B): part of, IDA PMID:16298999; IEA
- KIFAP3 (kinesin associated protein 3): part of, IDA PMID:16298999; ISS; IBA; IEA

Identifier: GO:0016939
Parent terms: is a kinesin complex
